Disease: Dyspareunia
Species: Homo sapiens
Database: DisGeNET, all sources
UMLS: C1384606
Class: Finding

Score 0.1 to 0.3 (37):
- CAV1 (caveolin 1)
- CCR6 (C-C motif chemokine receptor 6)
- CCN2 (cellular communication network factor 2)
- DCC (DCC netrin 1 receptor)
- DUSP6 (dual specificity phosphatase 6)
- FGF8 (fibroblast growth factor 8)
- FGFR1 (fibroblast growth factor receptor 1)
- HLA-B (major histocompatibility complex, class I, B)
- HLA-DRB1 (major histocompatibility complex, class II, DR beta 1)
- IRF5 (interferon regulatory factor 5)
- ANOS1 (anosmin 1)
- MEN1 (menin 1)
- SOX10 (SRY-box transcription factor 10)
- TACR3 (tachykinin receptor 3)
- HESX1 (HESX homeobox 1)
- FGF17 (fibroblast growth factor 17)
- AIP (AHR interacting HSP90 co-chaperone)
- HS6ST1 (heparan sulfate 6-O-sulfotransferase 1)
- IKZF1 (IKAROS family zinc finger 1)
- SEMA3A (semaphorin 3A)
- TRAF3IP2 (TRAF3 interacting protein 2)
- IL17RA (interleukin 17 receptor A)
- FLRT3 (fibronectin leucine rich transmembrane protein 3)
- NSMF (NMDA receptor synaptonuclear signaling and neuronal migration factor)
- IL17RD (interleukin 17 receptor D)
- CHD7 (chromodomain helicase DNA binding protein 7)
- WDR11 (WD repeat domain 11)
- PROK2 (prokineticin 2)
- CDH23 (cadherin related 23)
- CLEC7A (C-type lectin domain containing 7A)
- SPRY4 (sprouty RTK signaling antagonist 4)
- KISS1R (KISS1 receptor)
- IL17RC (interleukin 17 receptor C)
- IL17F (interleukin 17F)
- PROKR2 (prokineticin receptor 2)
- CCDC141 (coiled-coil domain containing 141)
- FEZF1 (FEZ family zinc finger 1)
